GO term: meiotic chromosome condensation
Species: Xenopus tropicalis
Database: Gene Ontology annotations
Description: Compaction of chromatin structure prior to meiosis in eukaryotic cells.
Identifier: GO:0010032
Synonyms: chromosome condensation involved in meiotic cell cycle
Parent terms: is a chromosome condensation; is a chromosome organization involved in meiotic cell cycle
Aspect: biological process
Evidence codes: IBA biological aspect of ancestor

Genes annotated directly (3):
- ncaph2 (non-SMC condensin II complex subunit H2): involved in, IBA
- ncapd2 (non-SMC condensin I complex subunit D2): involved in, IBA
- ncapd3 (non-SMC condensin II complex subunit D3): involved in, IBA
